# Induced regulatory T (Treg) cell, Peripheral blood

Organism: Homo sapiens
Source: CellMarker 2.0
Tissue: Peripheral blood
Condition: normal

Marker genes (4):
- CD4 (CD4 molecule): company (PMID ); experiment (PMID 23769051)
- FOXP3 (forkhead box P3): experiment (PMID 23769051)
- IL2RA (interleukin 2 receptor subunit alpha): reported as CD25; company (PMID ); experiment (PMID 23769051)
- IL7R (interleukin 7 receptor): reported as CD127; company (PMID ); experiment (PMID 23769051)

Cell Ontology: CL:0000902
Papers: Plasticity and overlap of in vitro-induced regulatory T-cell markers in healthy humans. Transplantation proceedings 2013 (PMID 23769051)
